ZNF222 (zinc finger protein 222)
Homo sapiens, ChEA3 tissue library, cervix

Content: genes co-expressed with the factor in samples of this tissue

Co-expressed genes (300):
RPS26P35, HEPACAM2, RPL15P18, TMEM163, RP11-9D8.1, RPL21P18, RP5-1056L3.3, RP11-462B18.1, RPL19P11, CTC-498M16.3, IL22, CCDC126, RP11-621K7.1, RP11-615I16.1, ACTN2, ADORA2A, RP13-228J13.6, NRBF2P4, ST13P18, RPS17P2, ERC2, SLC25A5P2, NACAP7, NRBF2P3, PDCD5P1,
AQP7P2, RP11-163O19.10, NDUFA5P12, ELOCP14, ELOCP7, PPP1R2C, RP11-665E10.1, BOLA2P1, HLA-DRB8, ABC7-481722F1.1, MRPS21P1, LRRIQ4, RPL17P3, SNRPD2P1, AQP8, RP11-1099M24.7, MRPS33P2, GUCA2A, CCL17, REG1A, AC010492.2, TLDC2, GPA33, TRBC1, PKD2L1,
CD1A, RP3-525L6.2, AKR1B10P2, SLC17A4, RPL12P25, RP3-476K8.4, HMGCS2, CD1B, RP11-432B6.3, ZMAT1, RPS5P2, TLK2P1, TAGLN2P1, IL2, PDCD6IPP1, RP11-397E7.4, APOA4, TNFRSF10C, RD3, TH, DPRXP4, SLC7A9, APOOL, MTND4LP30, SETP5,
GGTA1P, HS3ST1, RP11-435F13.2, PRDM9, RP4-706A16.3, HTR1DP1, RPL5P4, LAIR2, MTND6P9, PRRG3, EEF1A1P8, RP11-709A23.2, PMS2P9, PTPRN2, AC092570.3, GPR141, RP5-966M1.7, HNRNPCP1, C3orf49, HSPB9, RP11-162G10.1, CTD-2015H6.2, GPR171, CTC-398G3.2, NCALD,
ACADL, CAPN8, HMGB1P24, RP11-475C16.1, RP11-635N19.2, BLOC1S2, CRIPTO3, GPM6A, ADGRG5, SYNPO2L, C1QTNF2, DTHD1, RP11-175B9.3, HSP90AA5P, ZNF880, RP11-476B13.2, TMEM216, SULT1C4, S100B, FAM3B, FASLG, GZMA, FABP1, RP11-305M3.2, TMEM121B,
RP11-134K1.2, SNRNP27, RPL15P2, RP11-188I24.1, PLAAT3, RP11-140L24.3, DMBT1L1, CSF2, RPL34P27, CCDC197, TASP1, TBX21, ACYP1, IL17A, ISCA1P1, RPL34P34, APOBR, RP11-267J23.1, CTC-484M2.1, TBC1D3I, RASGRP4, RP11-340I6.6, RPL21P131, LZIC, REG4,
RPL36AP13, UBD, TMPRSS13, TMEM255A, AC019181.3, IGSF11, CXCR2P1, ZNF815P, PCDH15, ICOS, ST3GAL6, RP11-364M6.1, SLC25A41, EML5, RPS27AP2, LRP12, CYP3A43, TLR10, GSAP, RPS4XP16, FOLR2, RPL35P1, RPS17P5, RP11-796G6.1, ADAM1B,
CD2, S100A7A, IGHVII-20-3, RP11-456P18.2, CCDC198, SFR1, GMFB, SRFBP1, ARMCX7P, RP5-859M6.1, COMMD1, SLAMF6, GZMK, HIKESHI, ITM2A, RPS23P1, IL40, ZNF396, ZNF812P, COMMD8, SV2C, XAGE1B, SMIM20, TIGIT, AOC1,
RPL21P112, RABGEF1, ACER1, HMGN2P46, CA1, RP4-597J3.1, RPL35P4, NAP1L6P, FGD2, RPL24P8, ZNF273, FBP1, FGF22, TMA16, FKBP15, RP11-157G21.2, SLITRK2, LDB3, RP11-687F6.4, PRPSAP1, DNASE1L3, RP11-229M1.2, APOC1P1, HLA-DOB, RAB9A,
IQCF1, CTD-2301A4.3, SIGLEC11, RGS10, CH17-8C20.5, FBXW12, RP11-536C10.1, PLRG1, SUCNR1, SLC9A7P1, MLANA, RP11-106M7.4, RPS6P25, GALNT13, RPF2P1, RPL7P31, ISLR2, KIF9, RP11-69L16.5, PCDHGA1, CD300LG, CRYZ, CASTOR1, BID, CXCR6,
SPRR2D, AC009950.1, RPL21P127, FABP4, AL356053.1, RP3-340B19.2, RPL23AP48, RP11-631M6.2, CHIT1, ORM1, CNPY1, SCP2, PTRHD1, RP11-87C12.2, ABCD2, TBK1, GABARAPL2, CHST9, CA6, CABP7, C1orf54, PLCD1, PIGP, NDST3, CNOT6L,
HTR3B, CCL3L3, LPAR5, VMA22, EEF1AKMT1, CHRNA6, KRCC1, NDUFA5, RP11-466F5.6, RPS24P13, STARD3NL, MARCHF1, RHBG, ANKUB1, OSCP1, BATF3, AC008565.1, NCF1, JCHAIN, WASHC3, ZNF438, RP11-215A21.2, AC110926.4, ELF5, AC013404.1
